microRNA: hsa-miR-30d-5p
Species: Homo sapiens
Database: ENCORI (starBase), predicted sites supported by Argonaute CLIP-seq

Targets (1617):
AASDHPPT, ABCC10, ABCE1, ABHD2, ABI2, ABL1, ABRACL, AC004687.2, AC007192.1, AC013489.1, AC019117.1, AC055839.2, AC069544.1, AC073508.2, AC087632.2, AC093423.3, AC099850.2, AC107871.1, AC118553.2, AC132217.2, AC244197.3, ACAP2, ACAT2, ACBD5, ACP1,
ACP2, ACTN1, ACTR10, ACTR1A, ACVR1, ADAM10, ADAM19, ADAM9, ADAMTS9, ADARB1, ADD1, ADGRA3, ADGRL3, ADGRL4, ADNP, ADO, ADORA2B, ADPRHL1, ADRB2, AFAP1, AFF1, AFF3, AFF4, AGFG2, AGO1,
AGO2, AHNAK, AHR, AIDA, AK3, AKAP10, AKAP6, AKIRIN1, AKT1, AL049629.2, AL135905.2, AL138752.2, AL445685.3, ALDH1A3, ALDH2, ALDH9A1, ALG10B, ALG13, ALG9, ALPK3, AMOTL1, AMOTL2, ANKRA2, ANKRD17, ANKRD52,
ANLN, ANTXR1, AP1S2, AP2A1, AP3S1, AP4E1, APAF1, APBB2, APLP2, APOLD1, ARCN1, ARF4, ARF6, ARHGAP11A, ARHGAP29, ARHGEF6, ARID1A, ARID3A, ARID4B, ARID5B, ARIH1, ARL4A, ARL5B, ARL6IP1, ARL8B,
ARLN, ARPC5, ARRDC4, ASAP2, ASB2, ASCC3, ASCL1, ATAD1, ATAD2B, ATF1, ATG12, ATL2, ATL3, ATOSA, ATP11B, ATP11C, ATP13A3, ATP2A2, ATP2B1, ATP2B2, ATP5MJ, ATP6V1B2, ATP7A, ATP7B, ATP8B1,
ATP8B2, ATRN, ATXN1, AVL9, AZIN1, B3GNT5, B4GALT1, B4GALT5, B4GALT6, BACH1, BAG2, BAG4, BAHD1, BAZ1A, BAZ2B, BCAP29, BCL10, BCL2, BCL2L1, BCL6, BCL9, BCLAF1, BCOR, BDKRB2, BIRC6,
BLOC1S5-TXNDC5, BLOC1S6, BLTP3A, BNC2, BNIP3L, BPTF, BRCA1, BRD1, BRD3, BRIX1, BRWD1, BRWD3, BSN, BTBD10, BTBD7, BUB3, BX470111.1, C10orf88, C12orf76, C19orf12, C21orf91, C3orf38, C4orf46, C6orf89, C8orf44-SGK3,
C8orf76, CACNB2, CADM2, CADPS, CALD1, CALM1, CALML4, CALU, CAMK2D, CAMK2N1, CAMK2N2, CAMK4, CAMSAP1, CAND1, CAPN7, CAPZA1, CARNMT1, CASP3, CBFB, CBLB, CBX1, CBX2, CBX3, CBX7, CBX8,
CCDC117, CCDC43, CCDC50, CCDC6, CCDC71L, CCDC97, CCNA1, CCNA2, CCND2, CCNE2, CCNF, CCNJL, CCNT2, CCNY, CCP110, CD151, CD164, CD248, CD2AP, CD59, CD80, CD9, CD99, CDC34, CDC37L1,
CDC42BPA, CDC42SE1, CDC50A, CDCA7, CDCA8, CDK12, CDK17, CDK6, CDX2, CECR2, CELF3, CELSR3, CENPQ, CEP112, CEP120, CEP15, CEP170B, CEP350, CERK, CFDP1, CFL2, CHD1, CHD7, CHD9, CHI3L1,
CHIC1, CHKA, CHML, CHMP1B, CHMP2B, CHMP3, CHMP4B, CHORDC1, CHRM3, CHST2, CILK1, CISD2, CKAP2, CKAP5, CKS2, CLCC1, CLCF1, CLDN12, CLDND1, CLNS1A, CLOCK, CLTC, CMAS, CMC4, CMTM4,
CNKSR2, CNOT6, CNOT7, CNOT9, COL12A1, COL13A1, COL9A3, COMMD2, COPS7B, COQ7, COTL1, CPD, CPE, CPEB2, CPEB3, CPEB4, CPNE8, CPOX, CPSF2, CPSF6, CPSF7, CREBZF, CREG1, CREM, CRKL,
CRLF3, CSNK1G1, CSNK2A1, CSRNP3, CTDSPL2, CTH, CTHRC1, CTNNB1, CTPS1, CTPS2, CTRL, CTTNBP2NL, CUL2, CUL4B, CWC25, CYB561, CYP51A1, CYRIA, CZIB, DAG1, DBF4, DCBLD1, DCTN4, DCUN1D1, DCUN1D3,
DCUN1D4, DDAH1, DDHD2, DDI2, DDIT4, DDX46, DDX47, DDX5, DENND11, DENND4C, DEPDC1B, DEPDC5, DERL1, DESI2, DET1, DGKH, DGKZ, DHX36, DHX40, DIP2B, DIPK2A, DKC1, DLG2, DLG5, DLGAP1,
DLGAP4, DLX1, DMXL2, DNAJB11, DNAJB4, DNAJC13, DNAJC8, DNMT3A, DOC2A, DOCK1, DOCK10, DOCK4, DOCK7, DOLPP1, DORIP1, DPY19L1, DPY19L3, DPYSL2, DR1, DSCC1, DSG2, DSTYK, DTWD1, DUS4L-BCAP29, DYNC1LI2,
DYNLT3, E2F3, E2F7, EAF1, ECT2, EDC3, EDEM3, EDIL3, EDNRA, EEA1, EED, EEF1A1, EEF2K, EEIG1, EFCAB14, EFNA3, EFR3A, EGFR, EGLN2, EGLN3, EGR3, EHF, EIF1AX, EIF2B1, EIF4G2,
ELF1, ELK3, ELK4, ELL2, ELMO1, ELMOD2, ELOVL2, ELOVL5, ELOVL6, ELOVL7, EMC4, EMCN, EML1, EML4, ENC1, ENDOD1, ENOX2, ENPP4, ENTPD1, EPB41, EPB41L2, EPB41L4B, EPC2, EPDR1, EPG5,
EPHA4, EPHA5, ERAP1, ERCC3, ERLEC1, ERLIN1, ERO1A, ERRFI1, ESF1, ETNK1, EXD2, EXOC4, EXOSC3, EXTL2, FAF2, FAHD1, FAM107A, FAM110B, FAM13A, FAM168B, FAM169A, FAM171A1, FAM199X, FAM217B, FAM219A,
FAM220A, FAM43A, FAM81A, FAM91A1, FANCF, FBXL20, FBXO34, FBXO45, FBXW7, FEM1C, FGF5, FHIP2A, FIGN, FKBP1A, FKTN, FLT1, FLVCR1, FN1, FNBP4, FNDC3A, FNDC3B, FNIP1, FNIP2, FOSL2, FOXA1,
FOXB1, FOXG1, FOXK1, FOXN2, FOXP4, FRK, FRMD4A, FRMD6, FRS2, FRZB, FSD1L, FST, FSTL1, FUBP3, FUCA1, FXR1, FYCO1, FYRD1, FYTTD1, FZD3, FZD5, G3BP1, G3BP2, GABRA2, GALNT1,
GALNT2, GALNT3, GALNT7, GAN, GANC, GAREM1, GATM, GCLC, GCNT2, GFM1, GFOD1, GFPT2, GID4, GIGYF1, GJA1, GLCCI1, GLCE, GLI2, GLUD1, GM2A, GMEB2, GMNN, GNA13, GNAI2, GNAQ,
GNB1, GNPDA1, GNPDA2, GOLGA1, GOLGA4, GOLGA8A, GOLGA8B, GPATCH2L, GPCPD1, GPR157, GPR180, GPRIN3, GPX3, GRB10, GRHL2, GRK5, GRK6, GSKIP, GSPT1, GTF2E2, GTF2H1, GTF3C4, GUCY1A1, GXYLT1, H2AZ2,
H3-5, H6PD, HBS1L, HCFC2, HCLS1, HDGFL3, HDIP1, HECTD3, HECW2, HERC2, HIC2, HIF1AN, HIGD1A, HIPK1, HIPK2, HLF, HNRNPA0, HNRNPA1, HNRNPA2B1, HNRNPA3, HNRNPC, HNRNPUL2, HOXA1, HOXB8, HOXD9,
HSPA5, HYCC2, IAH1, IBTK, ICMT, IDH1, IDS, IER2, IFFO2, IFNAR2, IFNGR2, IFNLR1, IGF1R, IGF2, IGF2R, IKBIP, IKZF2, IL1A, IL21R, IL6R, IL6ST, INHBA, INO80D, INPP4A, INSIG1,
INTS2, IPMK, IPO7, IQGAP1, IQSEC1, IREB2, IRF2BP2, IRF4, IRS1, IRS2, ITGA2, ITGA5, ITGA6, ITGA8, ITGAV, ITGB1, ITGB3, ITPK1, ITPRIPL2, ITSN1, JADE2, JAG2, JAK1, JARID2, JDP2,
JMJD1C, JOSD1, JPT2, JUN, JUNB, KALRN, KATNAL1, KATNBL1, KBTBD6, KCNJ3, KCNRG, KCTD12, KCTD20, KCTD3, KCTD5, KDM3A, KDM5A, KDM5B, KDM6B, KHNYN, KIAA0040, KIAA0930, KIF11, KIF1A, KIF1B,
KIF3A, KIF3C, KIF5B, KIFBP, KLF10, KLF3, KLF9, KLHDC10, KLHL15, KLHL18, KLHL2, KLHL20, KLHL24, KLHL28, KLHL7, KMT2A, KMT2C, KMT2D, KPNA1, KPNA4, KPNA6, KPNB1, KRAS, KRT8, KXD1,
LAMA1, LAMC1, LARP1, LARP4, LATS2, LBR, LCLAT1, LCOR, LDB3, LDHA, LDLR, LEPR, LEPROTL1, LIF, LIFR, LIMCH1, LIMS1, LIN28B, LIN7C, LIPG, LMAN1, LMBR1, LMBR1L, LMLN, LMNB2,
LMO3, LMOD3, LNPK, LONRF1, LONRF2, LOX, LPCAT1, LPCAT2, LPGAT1, LPP, LRCH2, LRP6, LRRC8B, LRRC8C, LRRC8D, LRRFIP2, LSM14B, LYPLA1, LYPLAL1, LYRM7, MAF, MAFG, MAGEE1, MAL, MAML1,
MAN1A1, MAN1A2, MAN1B1, MANBA, MANBAL, MAOB, MAP1LC3B, MAP3K12, MAP3K2, MAP3K20, MAP3K21, MAP3K5, MAP3K7, MAP4K4, MAP9, MAPK1, MAPK8, MAPKBP1, MAPRE1, MARCHF5, MARCHF6, MARCKS, MARK3, MARVELD2, MAST2,
MAST4, MAT2A, MATR3, MBD6, MBLAC2, MBNL1, MBNL2, MBTD1, MCC, MCF2L, MCFD2, MECP2, MED26, MED28, MED6, MEF2D, MEIS2, MESD, MEX3B, MEX3C, MFAP3L, MFSD6, MGST2, MIA3, MIB1,
MIER2, MIER3, MIGA1, MIMS2, MINPP1, MIS18BP1, MKRN3, MLF2, MLLT10, MLXIP, MMD, MME, MMP16, MOB1B, MOCS3, MON2, MOSMO, MOV10, MPHOSPH6, MPZ, MPZL2, MPZL3, MRPL19, MRPL35, MSANTD4,
MSI2, MSL2, MSN, MTCL2, MTDH, MTF2, MTHFD1, MTMR12, MTMR9, MTNAP1, MTPN, MTTP, MVB12B, MYBL2, MYCN, MYDGF, MYH10, MYH9, MYO18A, MYO1C, MYO5A, MYO9B, MYOZ2, MYPN, MYZAP,
MZT1, NAA25, NAA50, NAB1, NACC1, NACC2, NADK, NAP1L1, NAPG, NBN, NBR1, NCEH1, NCK2, NCOA3, NCOA7, NCS1, NDEL1, NDUFA12, NDUFS5, NEBL, NECAB1, NECAP1, NEDD4, NEDD4L, NEFL,
NEIL2, NEK4, NEMP2, NF1, NFAT5, NFIA, NFIB, NHSL3, NID1, NIFK, NIPAL1, NLGN1, NLK, NLRP1, NOL12, NOL4L, NOTCH1, NOTCH2, NOVA1, NPAS2, NPC1, NR1D2, NR2F2, NR3C1, NR3C2,
NR4A2, NR5A2, NR6A1, NRBP1, NRIP1, NRP1, NSD1, NSD2, NT5C3A, NT5E, NTM, NUAK1, NUCB2, NUCKS1, NUDCD3, NUFIP2, NUP58, NUS1, OGA, ORC2, OSBPL11, OSBPL1A, OSBPL3, OSBPL8, OSTM1,
OTUD4, OTUD6B, OVOL1, OXR1, P4HA1, P4HA2, PABPC4L, PAFAH1B2, PALM2AKAP2, PANK3, PAPOLA, PAWR, PAX9, PBRM1, PC, PCDH10, PCDH19, PCGF3, PCGF5, PCLAF, PCM1, PDAP1, PDCD10, PDCD2L, PDCL,
PDE4D, PDE7A, PDGFRB, PDK4, PDLIM4, PDS5A, PDS5B, PEAK1, PEDS1, PEG10, PEG3, PELI1, PELO, PER2, PEX3, PFN2, PGBD2, PGM1, PGM2L1, PGM3, PGP, PGPEP1, PHACTR2, PHC3, PHETA1,
PHF13, PHF20, PHF6, PHTF2, PI4K2B, PIAS1, PICALM, PIGA, PIGT, PIK3C2B, PIK3R2, PIN4, PIP4K2A, PIP4K2B, PITPNB, PITX1, PKDCC, PLA2G12A, PLAG1, PLAGL2, PLCXD2, PLEKHB2, PLEKHM3, PLEKHO2, PLIN3,
PLPP6, PLXNA1, PLXNA2, PLXNC1, PMM2, PMP2, PNISR, PNKD, PNMA1, PNRC1, POGLUT3, POLDIP2, POLE3, POLR1A, POLR1F, POLR2G, POM121, POM121C, PON2, POU3F2, PPARGC1A, PPARGC1B, PPFIA2, PPIL3, PPIL4,
PPIP5K2, PPM1A, PPM1B, PPP1CC, PPP1R12A, PPP1R12B, PPP1R15B, PPP1R2, PPP1R3B, PPP1R9A, PPP2R1B, PPP2R2B, PPP3CA, PPP3CB, PPP3R1, PPP4R2, PPP6R3, PPTC7, PPWD1, PRC1, PRDM1, PRDM13, PREPL, PREX1, PRKAA2,
PRKACB, PRKAR1A, PRKX, PRLR, PROSER1, PROX1, PRP4K, PRPF40A, PRR14L, PRRC2C, PRRG1, PRUNE2, PSD3, PSMD10, PSMD7, PSME3, PSME4, PTAR1, PTEN, PTGFRN, PTGIS, PTK7, PTP4A1, PTPN11, PTPN13,
PTPN20, PTPN21, PTPN4, PTTG1IP, PUM1, PUM2, PURA, PXK, QKI, QRFPR, QSOX2, R3HDM1, RAB10, RAB11A, RAB14, RAB15, RAB21, RAB23, RAB2A, RAB2B, RAB4A, RAB7A, RAB8A, RABGAP1, RABGAP1L,
RABIF, RAD23B, RAI14, RALGPS2, RANBP2, RANBP9, RAP1B, RAP2B, RAP2C, RAPGEF2, RAPGEF4, RARB, RARG, RASA1, RASAL2, RASD1, RASGEF1B, RASGRP3, RASSF2, RAVER2, RBAK, RBM12, RBM15, RBM15B, RBM26,
RBM5, RBSN, RC3H2, RCHY1, RDH10, RDX, RECQL, REEP1, REEP3, REEP5, RELL1, REV3L, REXO4, RFFL, RFX6, RFX7, RGCC, RGL1, RHEBL1, RHOB, RIMOC1, RLIM, RMND5A, RNF114, RNF135,
RNF138, RNF139, RNF14, RNF144B, RNF149, RNF157, RNF168, RNF213, RNF217, RNF220, RNF34, RNF4, RNF44, RNGTT, RNMT, ROCK2, RORA, RPA2, RPL26, RPL37, RPRD1A, RPS6KA2, RPS6KC1, RPUSD4, RRAGD,
RRM2, RRM2B, RRP1B, RSRP1, RTN4R, RUBCNL, RUNX1, RUNX2, S100PBP, SACK1F, SACS, SAE1, SALL4, SAMD4A, SAMD8, SAMHD1, SAMTOR, SAP30, SATB1, SATB2, SBF1, SBK1, SCAMP1, SCML1, SCML2,
SCN1A, SCN9A, SCYL3, SDAD1, SEC22C, SEC23A, SEC23IP, SEC24A, SEC24D, SEC31A, SEC62, SELENOF, SELENOT, SEMA5A, SEMA6A, SEMA6D, SENP8, SEPTIN3, SEPTIN7, SEPTIN8, SERINC3, SERP1, SERPINE1, SETD1B, SETD2,
SETD3, SETD5, SETD7, SFMBT1, SFXN1, SGK3, SGPL1, SH2B3, SH3GL1, SH3KBP1, SH3PXD2A, SH3RF1, SIAH2, SIGMAR1, SIK2, SIK3, SIKE1, SIRT1, SIX4, SKIL, SKP2, SLC11A2, SLC12A5, SLC22A23, SLC25A36,
SLC26A11, SLC29A3, SLC2A14, SLC2A3, SLC30A4, SLC30A7, SLC31A1, SLC33A1, SLC35A5, SLC35B4, SLC35C1, SLC35G2, SLC35H1, SLC36A1, SLC37A3, SLC38A1, SLC38A2, SLC38A7, SLC39A10, SLC39A11, SLC41A1, SLC44A1, SLC4A7, SLC5A3, SLC6A6,
SLC6A9, SLC71A1, SLC7A11, SLC7A2, SLC7A5, SLC7A6, SLC9A8, SMARCD2, SMARCE1, SMC1A, SMC4, SMG1, SMG7, SMG8, SMUG1, SNAI1, SNAI2, SNAPIN, SNIP1, SNRNP48, SNTB2, SNX10, SNX16, SNX18, SNX2,
SNX27, SNX30, SNX8, SOAT1, SOBP, SOCS1, SOCS3, SOCS6, SON, SORBS1, SORBS2, SOS1, SOX11, SOX12, SOX4, SOX9, SP1, SP4, SPAG9, SPCS3, SPEN, SPG11, SPOCK3, SPPL3, SPRY2,
SPRYD3, SPTY2D1, SREK1IP1, SRPRA, SRSF10, SRSF3, SRSF7, SRSF9, SSBP2, SSR3, SSX2IP, ST3GAL5, ST6GAL1, ST8SIA4, STAG2, STARD3, STAT1, STAU1, STC1, STIM2, STK17B, STK35, STK39, STRN3, STT3B,
STX12, STX16, STX6, STX7, STXBP1, SUB1, SUCLG2, SUDS3, SUPT20H, SUPT4H1, SUV39H2, SYBU, SYNGR3, SYNJ2, SYNJ2BP, SYNPR, SYPL1, TAB2, TACC1, TADA2B, TANK, TAOK1, TASOR2, TBC1D10B, TBC1D20,
TBC1D2B, TBL1X, TBPL1, TBX5, TCF4, TCP11L1, TCTN3, TDG, TEAD1, TEK, TENM3, TENT2, TENT4B, TENT5A, TENT5C, TET1, TET2, TET3, TFAP2A, TFDP1, TGDS, TGIF1, THAP12, TIA1, TIMCC,
TIMP2, TIMP3, TIPARP, TLE1, TM2D2, TM4SF1, TM9SF3, TMC7, TMCC1, TMED10, TMED2, TMED7, TMEM106B, TMEM135, TMEM165, TMEM170A, TMEM181, TMEM245, TMEM33, TMEM41A, TMEM47, TMEM87A, TMEM87B, TMOD2, TMT1A,
TMTC1, TMX1, TNFAIP2, TNFRSF10B, TNFRSF10D, TNFRSF11B, TNFSF9, TNKS, TNKS2, TNPO1, TNPO3, TNRC6A, TNRC6B, TNRC6C, TOGARAM1, TOMM5, TOMM70, TP53INP1, TPM4, TPP1, TPP2, TPRG1L, TRAF3, TRAK1, TRAPPC14,
TRAPPC8, TRERF1, TRIAP1, TRIB3, TRIM13, TRIM22, TRIM23, TRIM33, TRIM37, TRIM44, TRIM5, TRIM62, TRIM71, TRIO, TRIQK, TRIR, TRPS1, TSC1, TSEN15, TSPYL4, TTC17, TTC33, TTLL12, TTLL7, TUBGCP3,
TULP4, TUSC3, TWF1, TXNDC12, TXNDC5, U2SURP, UBA3, UBE2D2, UBE2D3, UBE2F, UBE2G1, UBE2J1, UBE2K, UBE2O, UBE2R2, UBE2V2, UBE3C, UBN1, UBN2, UBR1, UBXN4, UBXN8, UFM1, UGGT1, UGT8,
UHMK1, UHRF2, UNKL, UPF2, URGCP, USO1, USP1, USP14, USP15, USP2, USP21, USP22, USP32, USP34, USP37, USP38, USP45, USP46, USP53, VAMP3, VAPA, VASH1, VAT1, VAV2, VBP1,
VCF1, VCL, VCPKMT, VEZT, VIM, VKORC1L1, VMP1, VPS26B, VPS33A, VPS36, VPS41, VWA8, WARS1, WASHC4, WASL, WBP1L, WDCP, WDFY2, WDFY3, WDR1, WDR26, WDR36, WDR37, WDR4, WDR43,
WDR44, WDR47, WDR75, WDR82, WDR89, WIPF3, WNT5A, WSB1, WWP1, XPO1, XRN1, YBX3, YES1, YME1L1, YOD1, YPEL2, YPEL5, YTHDF2, YTHDF3, YWHAG, YWHAZ, Z82190.2, ZBED1, ZBTB10, ZBTB11,
ZBTB18, ZBTB24, ZBTB34, ZBTB38, ZBTB39, ZBTB4, ZBTB40, ZBTB41, ZBTB6, ZBTB7A, ZC3H6, ZC3HAV1, ZCCHC14, ZCCHC2, ZCCHC24, ZCRB1, ZDBF2, ZDHHC17, ZDHHC20, ZEB2, ZFAND5, ZFC3H1, ZFHX3, ZFP1, ZFP36L1,
ZFP36L2, ZFX, ZFY, ZFYVE21, ZFYVE26, ZHX1, ZIC2, ZMYM2, ZMYND8, ZNF12, ZNF148, ZNF184, ZNF264, ZNF268, ZNF286A, ZNF318, ZNF367, ZNF460, ZNF480, ZNF507, ZNF518A, ZNF521, ZNF566, ZNF585A, ZNF608,
ZNF614, ZNF644, ZNF664, ZNF680, ZNF711, ZNF746, ZNF761, ZNF770, ZNF805, ZNF827, ZNF862, ZNRF1, ZNRF3, ZRANB2, ZSCAN29, ZSWIM6, ZYG11B
